# sucrose transport

Organism: Homo sapiens
Source: Gene Ontology annotations
Aspect: biological process
Evidence codes: IEA electronic annotation; ISS sequence or structural similarity

The directed movement of sucrose into, out of or within a cell, or between cells by means of some agent such as a transporter or pore. Sucrose is the disaccharide fructofuranosyl-glucopyranoside.

Genes annotated directly (4):
- SLC45A3 (solute carrier family 45 member 3): involved in, ISS
- SLC45A2 (solute carrier family 45 member 2): involved in, ISS
- SLC45A4 (solute carrier family 45 member 4): involved in, ISS
- SLC45A1 (solute carrier family 45 member 1): involved in, IEA

Identifier: GO:0015770
Parent terms: is a disaccharide transport
